abnormal Meibomian gland development
Mus musculus, Mouse Genome Informatics, Mammalian Phenotype annotations of single-gene genotypes

aberrant formation or incomplete differentiation of the sebaceous glands located at the rim of the eyelids inside the tarsal plate and responsible for the supply of meibum, an oily substance that prevents evaporation of the eye's tear film; in mice, meibomian gland development is initiated around E18.5 with the formation of an epithelial placode and mesenchymal condensation, similar to that observed in hair follicle development; invagination of the epithelium into the developing mesenchyme then continues from birth to about P3 with initial branching of the epithelial cord detected at P5; by P8 the developing meibomian gland shows extensive ductal branching and the formation of distinct acini with mature meibomian glands present by P15 or eyelid opening

Identifier: MP:0013385
Synonyms: abnormal tarsal gland development
Parent terms: is a abnormal Meibomian gland morphology; is a abnormal gland development; is a abnormal skin adnexa development

Genes whose perturbation gives this phenotype (1):
- Traf6 (TNF receptor-associated factor 6): Traf6<tm1Jino>/Traf6<tm1Jino> PMID:12060722
